NXPH4
Homo sapiens, miEAA, miRTarBase mature

microRNAs (2):
- hsa-miR-744-5p
- hsa-miR-26b-5p
